Phenotype: pretectum
Species: Danio rerio
Database: ZFIN single-gene phenotypes, by affected structure or process
Description: Multi-tissue structure that is the dorsal part of the diencephalon, caudal to the telencephalon, rostral to the midbrain optic tectum; the major sensory input to the pretectum is visual. From The Laboratory Fish.
Identifier: ZFA:0000418
Parent terms: is a anatomical entity; is a multi-tissue structure; part of diencephalon
Aspect: zebrafish anatomy

Genes whose perturbation gives this phenotype (11):
- ddb1 (damage specific DNA binding protein 1): (dopaminergic neuron decreased amount) ddb1<m863/m863> ZDB-PUB-150801-8; (dopaminergic neuron decreased amount) WT + MO2-ddb1 + MO4-tp53 ZDB-PUB-150801-8; (dopaminergic neuron decreased amount) WT + MO1-ddb1 ZDB-PUB-150801-8; 2 more
- nr4a2a (nuclear receptor subfamily 4, group A, member 2a): (lacks parts or has fewer parts of type dopaminergic neuron) WT + MO2-nr4a2a ZDB-PUB-071210-17; (adrenergic neuron decreased amount) WT + MO2-nr4a2a ZDB-PUB-080722-25
- nr4a2b (nuclear receptor subfamily 4, group A, member 2b): (adrenergic neuron decreased amount) WT + MO2-nr4a2b ZDB-PUB-080722-25
- pcdh10b (protocadherin 10b): (cell mislocalised) WT + MO1-pcdh10b ZDB-PUB-120105-73
- pink1 (PTEN induced kinase 1): (dopaminergic neuron decreased amount) WT + MO5-pink1 ZDB-PUB-100719-11
- pitx3 (paired-like homeodomain 3): (has fewer parts of type dopaminergic neuron) WT + MO1-pitx3 ZDB-PUB-071210-17; (lacks all parts of type dopaminergic neuron) WT + MO1-pitx3 ZDB-PUB-071210-17
- pla2g6 (phospholipase A2, group VI (cytosolic, calcium-independent)): (decreased amount) TL + MO1-pla2g6 + MO4-tp53 ZDB-PUB-180119-5
- slc16a2 (solute carrier family 16 member 2): (transmission of nerve impulse decreased frequency) slc16a2<biu19/biu19>; jf5Tg ZDB-PUB-220311-20; (transmission of nerve impulse increased process quality) slc16a2<biu19/biu19>; jf5Tg ZDB-PUB-220311-20; (regulation of calcium ion import across plasma membrane decreased frequency) slc16a2<biu19/biu19>; jf5Tg ZDB-PUB-220311-20; 1 more
- tph2 (tryptophan hydroxylase 2 (tryptophan 5-monooxygenase)): (absent) tph2<ct817/ct817> ZDB-PUB-190701-4
- trpm7 (transient receptor potential cation channel, subfamily M, member 7): (serotonergic neuron increased amount) trpm7<b508/b508>; ot80Tg ZDB-PUB-140123-3
- vstm2lb (V-set and transmembrane domain containing 2 like b): (dorsal region decreased distribution) AB + MO2-vstm2lb ZDB-PUB-220331-6
